Organism: Homo sapiens
Source: Harmonizome dataset HMDB Metabolites of Enzymes
Set type: metabolite
Association: protein-metabolite associations by manual literature curation
Measurement: association by literature curation

Genes (34):
- APOA1 (apolipoprotein A1)
- APOA4 (apolipoprotein A4)
- APOA5 (apolipoprotein A5)
- APOB (apolipoprotein B)
- APOC3 (apolipoprotein C3)
- APOE (apolipoprotein E)
- CD36 (CD36 molecule (CD36 blood group))
- CEL (carboxyl ester lipase)
- CES1 (carboxylesterase 1)
- CETP (cholesteryl ester transfer protein)
- CPT1A (carnitine palmitoyltransferase 1A)
- CPT1B (carnitine palmitoyltransferase 1B)
- CPT2 (carnitine palmitoyltransferase 2)
- DGAT1 (diacylglycerol O-acyltransferase 1)
- DGAT2 (diacylglycerol O-acyltransferase 2)
- LIPA (lipase A, lysosomal acid type)
- LIPC (lipase C, hepatic type)
- LIPE (lipase E, hormone sensitive type)
- LIPF (lipase F, gastric type)
- LIPG (lipase G, endothelial type)
- LPL (lipoprotein lipase)
- MGLL (monoglyceride lipase)
- MOGAT1 (monoacylglycerol O-acyltransferase 1)
- MOGAT2 (monoacylglycerol O-acyltransferase 2)
- MOGAT3 (monoacylglycerol O-acyltransferase 3)
- MTTP (microsomal triglyceride transfer protein)
- P4HB (prolyl 4-hydroxylase subunit beta)
- PLB1 (phospholipase B1)
- PNLIP (pancreatic lipase)
- PNLIPRP1 (pancreatic lipase related protein 1)
- PNLIPRP2 (pancreatic lipase related protein 2 (gene/pseudogene))
- PNPLA3 (patatin like domain 3, 1-acylglycerol-3-phosphate O-acyltransferase)
- PNPLA4 (patatin like domain 4, phospholipase and triacylglycerol lipase)
- SLC27A1 (solute carrier family 27 member 1)

Gene set: TG(18:4(6Z,9Z,12Z,15Z)/20:4(8Z,11Z,14Z,17Z)/20:5(5Z,8Z,11Z,14Z,17Z))
Link: http://www.hmdb.ca/metabolites/HMDB55509
